Organism: Homo sapiens
Source: Enrichr library DisGeNET
Set type: genes associated with a disease
Resource: https://www.disgenet.org

Genes (134):
- GABRA6 (gamma-aminobutyric acid type A receptor subunit alpha6)
- CXCR2 (C-X-C motif chemokine receptor 2)
- AGER (advanced glycosylation end-product specific receptor)
- AHR (aryl hydrocarbon receptor)
- MSC (musculin)
- BCL2 (BCL2 apoptosis regulator)
- HSPB2 (heat shock protein family B (small) member 2)
- RAMP2 (receptor activity modifying protein 2)
- GDNF (glial cell derived neurotrophic factor)
- C20orf181 (chromosome 20 putative open reading frame 181)
- HGF (hepatocyte growth factor)
- IL6 (interleukin 6)
- DECR1 (2,4-dienoyl-CoA reductase 1)
- ZC3H12A (zinc finger CCCH-type containing 12A)
- MT3 (metallothionein 3)
- HSPD1 (heat shock protein family D (Hsp60) member 1)
- METAP2 (methionyl aminopeptidase 2)
- ACE2 (angiotensin converting enzyme 2)
- COX8A (cytochrome c oxidase subunit 8A)
- SFTPD (surfactant protein D)
- NOP2 (NOP2 nucleolar protein)
- DMRT1 (doublesex and mab-3 related transcription factor 1)
- VWF (von Willebrand factor)
- PTGS2 (prostaglandin-endoperoxide synthase 2)
- STAT3 (signal transducer and activator of transcription 3)
- APOE (apolipoprotein E)
- AQP4 (aquaporin 4)
- CCL3 (C-C motif chemokine ligand 3)
- TMBIM6 (transmembrane BAX inhibitor motif containing 6)
- PLD1 (phospholipase D1)
- PEA15 (proliferation and apoptosis adaptor protein 15)
- VPS51 (VPS51 subunit of GARP complex)
- EDN1 (endothelin 1)
- TRIM27 (tripartite motif containing 27)
- TM7SF2 (transmembrane 7 superfamily member 2)
- RCAN1 (regulator of calcineurin 1)
- SYP (synaptophysin)
- SERPINE1 (serpin family E member 1)
- PWAR4 (Prader Willi/Angelman region RNA 4)
- HSPA12B (heat shock protein family A (Hsp70) member 12B)
- TNFRSF12A (TNF receptor superfamily member 12A)
- PAWR (pro-apoptotic WT1 regulator)
- PGF (placental growth factor)
- GAD1 (glutamate decarboxylase 1)
- ADAMTS1 (ADAM metallopeptidase with thrombospondin type 1 motif 1)
- SPHK2 (sphingosine kinase 2)
- IL1RN (interleukin 1 receptor antagonist)
- PLAU (plasminogen activator, urokinase)
- IL11 (interleukin 11)
- COX5A (cytochrome c oxidase subunit 5A)
- CCL2 (C-C motif chemokine ligand 2)
- STC2 (stanniocalcin 2)
- CDK6 (cyclin dependent kinase 6)
- EGFL7 (EGF like domain multiple 7)
- TSPO (translocator protein)
- IL1B (interleukin 1 beta)
- MIR424 (microRNA 424)
- CEBPZ (CCAAT enhancer binding protein zeta)
- IGF1 (insulin like growth factor 1)
- KCNK10 (potassium two pore domain channel subfamily K member 10)
- MMP9 (matrix metallopeptidase 9)
- MAP2 (microtubule associated protein 2)
- IL22 (interleukin 22)
- HSPB3 (heat shock protein family B (small) member 3)
- VEGFA (vascular endothelial growth factor A)
- IL6ST (interleukin 6 cytokine family signal transducer)
- F2RL3 (F2R like thrombin or trypsin receptor 3)
- HMOX1 (heme oxygenase 1)
- C5AR1 (complement C5a receptor 1)
- CHMP2B (charged multivesicular body protein 2B)
- XDH (xanthine dehydrogenase)
- C3 (complement C3)
- FGF2 (fibroblast growth factor 2)
- TNFRSF1A (TNF receptor superfamily member 1A)
- PARK7 (Parkinsonism associated deglycase)
- GFAP (glial fibrillary acidic protein)
- FOS (Fos proto-oncogene, AP-1 transcription factor subunit)
- FPR2 (formyl peptide receptor 2)
- PLAT (plasminogen activator, tissue type)
- ANGPT2 (angiopoietin 2)
- IL17A (interleukin 17A)
- ZFYVE9 (zinc finger FYVE-type containing 9)
- SOD2 (superoxide dismutase 2)
- SLC11A2 (solute carrier family 11 member 2)
- ICAM1 (intercellular adhesion molecule 1)
- TNF (tumor necrosis factor)
- CXCL2 (C-X-C motif chemokine ligand 2)
- GJA1 (gap junction protein alpha 1)
- EGF (epidermal growth factor)
- DPYSL3 (dihydropyrimidinase like 3)
- S100A5 (S100 calcium binding protein A5)
- SRR (serine racemase)
- NR3C2 (nuclear receptor subfamily 3 group C member 2)
- KLK4 (kallikrein related peptidase 4)
- ALOX5 (arachidonate 5-lipoxygenase)
- ANGPT1 (angiopoietin 1)
- ADORA1 (adenosine A1 receptor)
- DCX (doublecortin)
- CYP2C8 (cytochrome P450 family 2 subfamily C member 8)
- TNFAIP6 (TNF alpha induced protein 6)
- APP (amyloid beta precursor protein)
- KDR (kinase insert domain receptor)
- ODC1 (ornithine decarboxylase 1)
- MIP (major intrinsic protein of lens fiber)
- JUNB (JunB proto-oncogene, AP-1 transcription factor subunit)
- CHRM3 (cholinergic receptor muscarinic 3)
- CFH (complement factor H)
- NRG1 (neuregulin 1)
- CYP2J2 (cytochrome P450 family 2 subfamily J member 2)
- KLK1 (kallikrein 1)
- SAR1A (secretion associated Ras related GTPase 1A)
- IL6R (interleukin 6 receptor)
- MOG (myelin oligodendrocyte glycoprotein)
- KCNK2 (potassium two pore domain channel subfamily K member 2)
- BDNF (brain derived neurotrophic factor)
- CD14 (CD14 molecule)
- EGR1 (early growth response 1)
- SOD1 (superoxide dismutase 1)
- CCL7 (C-C motif chemokine ligand 7)
- HSPB1 (heat shock protein family B (small) member 1)
- SELP (selectin P)
- TEK (TEK receptor tyrosine kinase)
- CIRBP (cold inducible RNA binding protein)
- ADM (adrenomedullin)
- CPOX (coproporphyrinogen oxidase)
- NGF (nerve growth factor)
- ALOX15 (arachidonate 15-lipoxygenase)
- WDTC1 (WD and tetratricopeptide repeats 1)
- FGF21 (fibroblast growth factor 21)
- CARTPT (CART prepropeptide)
- HSPA4 (heat shock protein family A (Hsp70) member 4)
- SERPINH1 (serpin family H member 1)
- NOS3 (nitric oxide synthase 3)
- ATF3 (activating transcription factor 3)

Gene list: Middle Cerebral Artery Occlusion
